Organism: Rattus norvegicus
Source: miEAA, GO Annotations indirect mature

microRNAs (1):
rno-miR-1-3p

microRNA set: positive regulation of establishment of Sertoli cell barrier (GO:1904446)
